Organism: Rattus norvegicus
Source: Rat Genome Database disease ontology annotations
Evidence codes: ISO sequence orthology

Genes annotated directly (1):
- Ltbp2 (latent transforming growth factor beta binding protein 2): ISO from OMIM; ISO from ClinVar PMID:16199547

Disease: Microspherophakia and/or Megalocornea, with Ectopia Lentis and with or without Secondary Glaucoma
A rare disease characterized by smaller and more spherical lenses than normal bilaterally, an increased anteroposterior thickness of the lens, and highly myopic eyes. (OMIM)
Identifier: DOID:9006438
Synonyms: MSPKA
Parent terms: is a megalocornea; is a Microspherophakia; is a Ectopia Lentis
